# negative regulation of transmission of nerve impulse

Organism: Sus scrofa
Source: Gene Ontology annotations
Aspect: biological process
Evidence codes: IEA electronic annotation; ISS sequence or structural similarity

Any process that stops, prevents, or reduces the frequency, rate or extent of transmission of a nerve impulse, the sequential electrochemical polarization and depolarization that travels across the membrane of a neuron in response to stimulation.

Genes annotated directly (2):
- GLRA1 (glycine receptor alpha 1): involved in, IEA
- GRP (gastrin releasing peptide): involved in, ISS

Identifier: GO:0051970
Synonyms: down regulation of transmission of nerve impulse; down-regulation of transmission of nerve impulse; downregulation of transmission of nerve impulse; negative regulation of conduction of nerve impulse
Parent terms: is a negative regulation of cell communication; is a negative regulation of nervous system process; is a regulation of transmission of nerve impulse
Regulates: negatively regulates transmission of nerve impulse
